regulation of stem cell population maintenance
Homo sapiens, Harmonizome dataset GO Biological Process Annotations 2023

Any process that modulates the frequency, rate or extent of stem cell maintenance. (Gene Ontology, GO_2000036)

Link: http://amigo.geneontology.org/amigo/term/GO_2000036
Set type: biological process
Association: gene-biological process associations from curated gene annotations
Measurement: association by literature curation

Genes (57):
TET1, SMARCB1, KAT2A, ACTL6A, SMARCD1, LOXL2, ARID4B, RBBP7, TAF6L, SIN3A, NODAL, BICRAL, SINHCAF, BRD9, MYC, CNOT1, REST, ZC3H13, SIRT6, HMGA2, NCOA3, BRMS1L, BCL7B, PHF10, PTN,
RBBP4, ACTB, OGT, BCL7C, SAP30, HDAC2, SMARCA4, SUDS3, CNOT2, ING2, TAF5L, HDAC1, BCL7A, ELAVL1, SF3B3, ARID4A, BICRA, ING1, BRMS1, SAP30L, WDR43, ARID1A, ESRRB, SMARCC1, DPF2,
CNOT3, WNT9B, SMARCE1, ZNF706, SMARCA2, ACTL6B, SS18
